Organism: Homo sapiens
Source: miEAA, GO Annotations indirect mature

microRNAs (299):
hsa-let-7e-5p, hsa-miR-106a-5p, hsa-miR-106b-5p, hsa-miR-10b-5p, hsa-miR-1204, hsa-miR-1207-5p, hsa-miR-1225-3p, hsa-miR-1228-3p, hsa-miR-1233-5p, hsa-miR-1237-5p, hsa-miR-1247-3p, hsa-miR-1249-5p, hsa-miR-125a-5p, hsa-miR-125b-1-3p, hsa-miR-125b-5p, hsa-miR-1264, hsa-miR-1268a, hsa-miR-1268b, hsa-miR-1273h-5p, hsa-miR-1275, hsa-miR-1277-5p, hsa-miR-1285-3p, hsa-miR-1296-3p, hsa-miR-134-5p, hsa-miR-1343-3p,
hsa-miR-135a-5p, hsa-miR-1468-3p, hsa-miR-149-3p, hsa-miR-150-3p, hsa-miR-150-5p, hsa-miR-151a-5p, hsa-miR-155-3p, hsa-miR-155-5p, hsa-miR-15a-5p, hsa-miR-16-5p, hsa-miR-17-5p, hsa-miR-1827, hsa-miR-185-3p, hsa-miR-185-5p, hsa-miR-18a-3p, hsa-miR-18a-5p, hsa-miR-1909-3p, hsa-miR-190a-3p, hsa-miR-1910-3p, hsa-miR-192-5p, hsa-miR-194-3p, hsa-miR-196a-3p, hsa-miR-196b-3p, hsa-miR-1972, hsa-miR-19a-3p,
hsa-miR-19b-3p, hsa-miR-200a-3p, hsa-miR-203a-3p, hsa-miR-205-5p, hsa-miR-208a-5p, hsa-miR-208b-5p, hsa-miR-20a-5p, hsa-miR-2110, hsa-miR-214-3p, hsa-miR-214-5p, hsa-miR-215-5p, hsa-miR-221-3p, hsa-miR-222-3p, hsa-miR-223-3p, hsa-miR-223-5p, hsa-miR-2276-5p, hsa-miR-2277-3p, hsa-miR-23b-3p, hsa-miR-24-3p, hsa-miR-2467-3p, hsa-miR-25-3p, hsa-miR-25-5p, hsa-miR-26a-1-3p, hsa-miR-27a-3p, hsa-miR-28-3p,
hsa-miR-28-5p, hsa-miR-29b-3p, hsa-miR-300, hsa-miR-3065-5p, hsa-miR-30a-5p, hsa-miR-30b-3p, hsa-miR-30b-5p, hsa-miR-30c-5p, hsa-miR-30d-5p, hsa-miR-30e-5p, hsa-miR-31-5p, hsa-miR-3118, hsa-miR-3120-5p, hsa-miR-3141, hsa-miR-3149, hsa-miR-3160-3p, hsa-miR-3164, hsa-miR-3165, hsa-miR-3187-5p, hsa-miR-3192-5p, hsa-miR-324-5p, hsa-miR-328-5p, hsa-miR-329-3p, hsa-miR-330-3p, hsa-miR-331-3p,
hsa-miR-33a-3p, hsa-miR-33a-5p, hsa-miR-33b-5p, hsa-miR-346, hsa-miR-34a-5p, hsa-miR-3529-3p, hsa-miR-3612, hsa-miR-362-3p, hsa-miR-3664-5p, hsa-miR-3689a-3p, hsa-miR-3689b-3p, hsa-miR-3689c, hsa-miR-3689d, hsa-miR-375-3p, hsa-miR-377-3p, hsa-miR-377-5p, hsa-miR-3918, hsa-miR-3941, hsa-miR-410-3p, hsa-miR-4257, hsa-miR-4259, hsa-miR-4263, hsa-miR-4271, hsa-miR-4276, hsa-miR-4279,
hsa-miR-4286, hsa-miR-4306, hsa-miR-4427, hsa-miR-4434, hsa-miR-4437, hsa-miR-4471, hsa-miR-4487, hsa-miR-4488, hsa-miR-4499, hsa-miR-4501, hsa-miR-4508, hsa-miR-4510, hsa-miR-4516, hsa-miR-4525, hsa-miR-4531, hsa-miR-454-3p, hsa-miR-455-3p, hsa-miR-455-5p, hsa-miR-4632-3p, hsa-miR-4640-5p, hsa-miR-4644, hsa-miR-4650-5p, hsa-miR-4651, hsa-miR-4652-5p, hsa-miR-4659a-3p,
hsa-miR-4659b-3p, hsa-miR-4665-5p, hsa-miR-4674, hsa-miR-4682, hsa-miR-4697-3p, hsa-miR-4697-5p, hsa-miR-4723-5p, hsa-miR-4725-3p, hsa-miR-4726-5p, hsa-miR-4728-5p, hsa-miR-4736, hsa-miR-4743-5p, hsa-miR-4762-5p, hsa-miR-4763-3p, hsa-miR-4795-5p, hsa-miR-485-5p, hsa-miR-486-3p, hsa-miR-490-3p, hsa-miR-491-5p, hsa-miR-4999-3p, hsa-miR-5003-5p, hsa-miR-5010-5p, hsa-miR-5011-5p, hsa-miR-504-5p, hsa-miR-505-5p,
hsa-miR-508-5p, hsa-miR-511-3p, hsa-miR-513b-3p, hsa-miR-5189-5p, hsa-miR-518c-3p, hsa-miR-5193, hsa-miR-5196-3p, hsa-miR-5197-5p, hsa-miR-548aj-5p, hsa-miR-548aw, hsa-miR-548e-5p, hsa-miR-548f-5p, hsa-miR-548g-5p, hsa-miR-548x-5p, hsa-miR-558, hsa-miR-5587-3p, hsa-miR-5589-3p, hsa-miR-5683, hsa-miR-5693, hsa-miR-5698, hsa-miR-5702, hsa-miR-5703, hsa-miR-571, hsa-miR-580-3p, hsa-miR-589-3p,
hsa-miR-603, hsa-miR-605-5p, hsa-miR-608, hsa-miR-6086, hsa-miR-612, hsa-miR-6127, hsa-miR-6128, hsa-miR-6129, hsa-miR-6130, hsa-miR-6133, hsa-miR-6134, hsa-miR-622, hsa-miR-625-5p, hsa-miR-637, hsa-miR-638, hsa-miR-642a-3p, hsa-miR-642a-5p, hsa-miR-642b-3p, hsa-miR-6499-3p, hsa-miR-650, hsa-miR-6506-3p, hsa-miR-6511a-5p, hsa-miR-6512-3p, hsa-miR-6516-5p, hsa-miR-660-3p,
hsa-miR-661, hsa-miR-663a, hsa-miR-665, hsa-miR-6720-5p, hsa-miR-6722-3p, hsa-miR-6731-5p, hsa-miR-6742-3p, hsa-miR-6749-3p, hsa-miR-6751-5p, hsa-miR-6752-5p, hsa-miR-6756-5p, hsa-miR-6760-5p, hsa-miR-6766-5p, hsa-miR-6778-5p, hsa-miR-6779-5p, hsa-miR-6780a-5p, hsa-miR-6780b-5p, hsa-miR-6783-3p, hsa-miR-6784-5p, hsa-miR-6785-5p, hsa-miR-6795-5p, hsa-miR-6797-5p, hsa-miR-6799-5p, hsa-miR-6803-5p, hsa-miR-6820-3p,
hsa-miR-6825-5p, hsa-miR-6829-5p, hsa-miR-6835-3p, hsa-miR-6835-5p, hsa-miR-6842-5p, hsa-miR-6845-3p, hsa-miR-6846-5p, hsa-miR-6848-5p, hsa-miR-6849-3p, hsa-miR-6851-5p, hsa-miR-6852-5p, hsa-miR-6860, hsa-miR-6867-5p, hsa-miR-6870-5p, hsa-miR-6875-3p, hsa-miR-6880-5p, hsa-miR-6881-3p, hsa-miR-6882-5p, hsa-miR-6883-5p, hsa-miR-6885-5p, hsa-miR-6887-5p, hsa-miR-6888-3p, hsa-miR-6892-3p, hsa-miR-6895-5p, hsa-miR-7106-5p,
hsa-miR-7109-5p, hsa-miR-7110-5p, hsa-miR-7111-5p, hsa-miR-7112-5p, hsa-miR-7150, hsa-miR-759, hsa-miR-765, hsa-miR-766-3p, hsa-miR-7851-3p, hsa-miR-8059, hsa-miR-8066, hsa-miR-8068, hsa-miR-8071, hsa-miR-8085, hsa-miR-8485, hsa-miR-873-3p, hsa-miR-877-3p, hsa-miR-885-3p, hsa-miR-92a-1-5p, hsa-miR-92a-2-5p, hsa-miR-92a-3p, hsa-miR-937-5p, hsa-miR-939-3p, hsa-miR-99a-5p

microRNA set: negative regulation of telomerase activity (GO:0051974)
